progressive familial intrahepatic cholestasis
Xenopus tropicalis, Alliance of Genome Resources disease annotations

An intrahepatic cholestasis characterized by early onset of chronic unremitting cholestasis of hepatocellular origin that progresses to hepatic fibrosis, cirrhosis, and end-stage liver disease before adulthood.

Identifier: DOID:0070221
Synonyms: PFIC
Parent terms: is a intrahepatic cholestasis; is a genetic disease
Child terms with annotated genes: progressive familial intrahepatic cholestasis 2 (1); progressive familial intrahepatic cholestasis 4 (1); progressive familial intrahepatic cholestasis 5 (1); progressive familial intrahepatic cholestasis 1 (1)
Evidence codes: IEA electronic annotation

Associated genes (8):
- myo5b (myosin VB): implicated via orthology, IEA based on MYO5B (Hsa)
- atp10a (ATPase, class V, type 10A): implicated via orthology, IEA based on DNF2 (Sce)
- sema7a (semaphorin 7A (John Milton Hagen blood group)): implicated via orthology, IEA based on SEMA7A (Hsa)
- usp53 (ubiquitin specific peptidase 53): implicated via orthology, IEA based on USP53 (Hsa)
- vps33b (vacuolar protein sorting 33 homolog B): implicated via orthology, IEA based on VPS33B (Hsa)
- slc51a (solute carrier family 51 member A): implicated via orthology, IEA based on SLC51A (Hsa)
- pskh1 (protein serine kinase H1): implicated via orthology, IEA based on PSKH1 (Hsa)
- zfyve19 (zinc finger FYVE domain containing 19): implicated via orthology, IEA based on ZFYVE19 (Hsa)

Further genes annotated to more specific terms (4):
abcb11.2, atp8b1, nr1h4, tjp2
